Organism: Aspergillus nidulans FGSC A4
Source: Gene Ontology annotations
Aspect: biological process
Evidence codes: IBA biological aspect of ancestor; IEA electronic annotation

Genes annotated directly (2):
- ANIA_03446 (putative TBP interacting domain protein): involved in, IBA
- ANIA_03619 (MRX complex DNA-binding subunit): involved in, IEA

Further genes annotated to more specific terms (2):
ANIA_03451, ANIA_05516

GO term: homologous chromosome pairing at meiosis
The meiotic cell cycle process where side by side pairing and physical juxtaposition of homologous chromosomes is created during meiotic prophase. Homologous chromosome pairing begins when the chromosome arms begin to pair from the clustered telomeres and ends when synaptonemal complex or linear element assembly is complete.
Identifier: GO:0007129
Parent terms: is a chromosome organization involved in meiotic cell cycle; part of homologous chromosome segregation
Child terms with annotated genes: synaptonemal complex assembly (2)
